decreased cornea thickness
Mus musculus (genes given as human orthologs), Harmonizome dataset MPO Gene-Phenotype Associations

Link: http://www.informatics.jax.org/searches/Phat.cgi?id=MP:0005543
Set type: phenotype
Association: gene-phenotype associations from phenotyping studies of knockout mice
Measurement: association by various assays depending on phenotype

Genes (14):
- LUM (lumican)
- SLC39A13 (solute carrier family 39 member 13)
- COL8A2 (collagen type VIII alpha 2 chain)
- BMP4 (bone morphogenetic protein 4)
- CHST6 (carbohydrate sulfotransferase 6)
- ADAM17 (ADAM metallopeptidase domain 17)
- TGFB2 (transforming growth factor beta 2)
- EGFR (epidermal growth factor receptor)
- COL5A2 (collagen type V alpha 2 chain)
- COL8A1 (collagen type VIII alpha 1 chain)
- FREM1 (FRAS1 related extracellular matrix 1)
- LGR4 (leucine rich repeat containing G protein-coupled receptor 4)
- DPT (dermatopontin)
- KERA (keratocan)
